# small vacuoles present in increased numbers during nitrogen starvation

Organism: Schizosaccharomyces pombe
Source: PomBase single-locus phenotype annotations

A cell phenotype in which a cell contains more, but smaller, vacuoles than normal when the cell is subject to nitrogen starvation.

Genes whose perturbation gives this phenotype (2):
- vam6 (guanyl-nucleotide exchange factor Vam6): vam6-532 (fusion_or_chimera, Not assayed or wild type, microscopy) PMID:19366728
- vps11 (HOPs complex subunit Pep5/Vps11): vps11-319 (partial_amino_acid_deletion, Not assayed or wild type, microscopy) PMID:19366728

Identifier: FYPO:0001003
Synonyms: small vacuoles present in greater numbers during nitrogen starvation; small vacuoles present in increased numbers during nitrogen depletion; small vacuoles present in increased numbers during nitrogen deprivation; vacuoles present in increased numbers, with decreased vacuole size, during nitrogen starvation
Parent terms: is a small vacuoles present in increased numbers
